GO0048676 axon extension involved in development
Homo sapiens, miEAA, miRWalk GO mature

microRNAs (13):
- hsa-miR-132-3p
- hsa-miR-148b-3p
- hsa-miR-214-3p
- hsa-miR-222-3p
- hsa-miR-23a-3p
- hsa-miR-26b-5p
- hsa-miR-30d-5p
- hsa-miR-34a-5p
- hsa-miR-34c-5p
- hsa-miR-455-3p
- hsa-miR-7-5p
- hsa-miR-9-5p
- hsa-miR-92a-3p
